synaptic vesicle exocytosis
Homo sapiens, Harmonizome dataset GO Biological Process Annotations 2023

Fusion of intracellular membrane-bounded vesicles with the pre-synaptic membrane of the neuronal cell resulting in release of neurotransmitter into the synaptic cleft. (Gene Ontology, GO_0016079)

Link: http://amigo.geneontology.org/amigo/term/GO_0016079
Set type: biological process
Association: gene-biological process associations from curated gene annotations
Measurement: association by literature curation

Genes (42):
- BLOC1S6 (biogenesis of lysosomal organelles complex 1 subunit 6)
- CDK5 (cyclin dependent kinase 5)
- CPLX1 (complexin 1)
- CPLX2 (complexin 2)
- CPLX3 (complexin 3)
- CPLX4 (complexin 4)
- DNAJC5 (DnaJ heat shock protein family (Hsp40) member C5)
- DOC2B (double C2 domain beta)
- OTOF (otoferlin)
- PCLO (piccolo presynaptic cytomatrix protein)
- PIP5K1C (phosphatidylinositol-4-phosphate 5-kinase type 1 gamma)
- PRRT2 (proline rich transmembrane protein 2)
- RAB3A (RAB3A, member RAS oncogene family)
- RIMS1 (regulating synaptic membrane exocytosis 1)
- RIMS2 (regulating synaptic membrane exocytosis 2)
- RIMS3 (regulating synaptic membrane exocytosis 3)
- RIMS4 (regulating synaptic membrane exocytosis 4)
- SNAP23 (synaptosome associated protein 23)
- SNAP25 (synaptosome associated protein 25)
- SNAP29 (synaptosome associated protein 29)
- SNAP47 (synaptosome associated protein 47)
- SNAPIN (SNAP associated protein)
- SNCA (synuclein alpha)
- SNPH (syntaphilin)
- STX11 (syntaxin 11)
- STX19 (syntaxin 19)
- STX1A (syntaxin 1A)
- STX1B (syntaxin 1B)
- STX2 (syntaxin 2)
- STX3 (syntaxin 3)
- SYT1 (synaptotagmin 1)
- SYT10 (synaptotagmin 10)
- SYT11 (synaptotagmin 11)
- SYT2 (synaptotagmin 2)
- SYT4 (synaptotagmin 4)
- SYT5 (synaptotagmin 5)
- SYT7 (synaptotagmin 7)
- SYT8 (synaptotagmin 8)
- UNC13A (unc-13 homolog A)
- UNC13B (unc-13 homolog B)
- UNC13C (unc-13 homolog C)
- VAMP2 (vesicle associated membrane protein 2)
